# protein carboxyl O-methyltransferase activity

Organism: Rattus norvegicus
Source: Gene Ontology annotations
Aspect: molecular function
Evidence codes: ISO sequence orthology; ISS sequence or structural similarity

Catalysis of the transfer of a methyl group to a carboxyl group on a protein.

Genes annotated directly (1):
- Dcph1 (damage control phosphatase 1): enables, ISS; ISO

Further genes annotated to more specific terms (4):
Icmt, Lcmt1, Pcmt1, Pcmtd2

Identifier: GO:0051998
Synonyms: protein carboxyl methyltransferase activity
Parent terms: is a protein methyltransferase activity; is a carboxyl-O-methyltransferase activity
Child terms with annotated genes: protein C-terminal carboxyl O-methyltransferase activity (2); protein-L-isoaspartate (D-aspartate) O-methyltransferase activity (2); protein-glutamate O-methyltransferase activity (1)
